# detection of chemical stimulus involved in sensory perception

Organism: Caenorhabditis elegans
Source: Gene Ontology annotations
Aspect: biological process
Evidence codes: IBA biological aspect of ancestor; IMP mutant phenotype

The series of events in which a chemical stimulus is received and converted into a molecular signal as part of sensory perception.

Genes annotated directly (6):
- gcy-9 (Receptor-type guanylate cyclase gcy-9): involved in, IMP (part of detection of carbon dioxide; occurs in BAG; causally upstream of calcium-mediated signaling; has input flp-17; part of positive regulation of neuronal action potential) PMID:24240097
- sri-14 (Serpentine Receptor, class I): involved in, IMP (has input butane-2,3-dione; occurs in AWA) PMID:24782565; IBA
- sra-11 (Serpentine receptor class alpha-11): involved in, IMP PMID:16051801
- odr-10 (Serpentine receptor class r-10): involved in, IMP (occurs in ASH) PMID:24782565
- lim-6 (LIM/homeobox protein lim-6): involved in, IMP PMID:11287956
- tax-4 (Cyclic nucleotide-gated channel): involved in, IMP (part of detection of carbon dioxide; occurs in BAG; causally upstream of calcium-mediated signaling; part of positive regulation of neuronal action potential) PMID:24240097

Genes annotated directly: involved in, IBA (12):
sri-9, sri-17, sri-6, sri-12, sri-13, sri-10, sri-7, sri-11, sri-5, sri-16, sri-15, sri-4

Further genes annotated to more specific terms (185):
str-248 str-211 str-1 str-207 str-206 str-115 str-83 Y105C5B.8 str-159 srb-18 str-174 str-77 str-102 str-252 sra-36 str-267 str-257 sra-34 srx-97 str-231 str-217 sra-37 glr-7 str-222 Y9C9A.5
F10A3.12 str-225 str-143 sra-3 str-140 str-260 str-263 sra-4 str-139 str-103 str-182 str-236 str-190 str-86 Y37H2C.4 str-255 str-240 str-199 str-232 W08G11.5 C03H5.9 str-170 str-90 sra-33 str-247
str-172 str-221 str-258 sra-13 str-188 str-193 str-161 str-106 str-233 str-119 str-250 sra-2 str-187 str-204 str-149 str-79 str-148 str-230 str-238 str-112 K11E4.6 str-88 str-109 str-209 str-227
str-214 sra-9 R10E8.5 sra-14 str-243 Y45G12C.10 str-78 str-89 str-175 str-246 sra-12 str-94 F59A1.15 sra-39 str-154 Y57G11C.46 str-144 str-135 str-168 str-228 str-264 str-101 C55A1.1 str-129 str-254
str-196 str-205 str-93 str-116 sra-1 str-2 str-249 str-256 str-165 str-124 str-136 str-108 str-171 K05D4.9 str-166 str-162 sra-7 str-145 C03H5.7 str-130 str-125 str-121 Y19D10A.1 str-82 str-92
str-114 str-118 str-156 str-113 str-244 str-180 Y6E2A.1 str-158 str-84 str-138 str-261 str-173 K10C9.4 str-3 str-181 str-120 str-123 str-229 str-226 str-164 str-150 Y19D10A.2 str-177 str-87 str-151
sra-32 sra-10 str-253 str-208 str-153 sra-6 str-97 srb-19 str-178 str-268 str-85 str-99 str-198 str-163 str-262 str-245 str-141 str-146 str-131 str-169 sra-38 str-155 sra-8 str-220 sra-35
str-160 str-185 str-96 str-134 str-111 Y45G12C.6 str-200 C06B3.1 str-81 T06C12.11

Identifier: GO:0050907
Synonyms: sensory detection of chemical stimulus; sensory detection of chemical stimulus during sensory perception; sensory perception, sensory detection of chemical stimulus; sensory perception, sensory transduction of chemical stimulus; sensory transduction of chemical stimulus; sensory transduction of chemical stimulus during sensory perception
Parent terms: is a detection of chemical stimulus; is a detection of stimulus involved in sensory perception; part of sensory perception of chemical stimulus
Child terms with annotated genes: detection of chemical stimulus involved in sensory perception of smell (187)
